fructose 6-phosphate aldolase activity
Xenopus laevis, Gene Ontology annotations

Catalysis of the reaction: D-fructose-6-phosphate = dihydroxyacetone + D-glyceraldehyde-3-phosphate.

Identifier: GO:0097023
Parent terms: is a aldehyde-lyase activity
Aspect: molecular function
Evidence codes: IEA electronic annotation

Genes annotated directly (1):
- dcph1.L (damage control phosphatase 1 L homeolog): enables, IEA
